Organism: Homo sapiens
Source: ChEA3 tissue library, hematopoietic
Content: genes co-expressed with the factor in samples of this tissue

Co-expressed genes (300):
RP11-1037D22.1, CYP2C18, CYLC1, ASIC5, RP11-223J15.2, RP11-456A14.1, RP11-118H4.3, CXCL1P1, RP4-724P12.2, OR5AL1, RP11-79M21.3, EIF5P2, RXFP3, UBTFL3, CLDN25, PTGES3P5, SPEM2, RP11-667M19.5, RP11-44N17.2, AF238378.7, ELL2P3, MARK2P4, ST6GALNAC2P1, WNT8A, OR2AL1P,
MTCO2P5, OR5AC2, RP11-561N12.8, OR4A18P, PIGPP4, RP4-666O22.3, RP11-428I12.1, RP11-810H18.1, RP11-25D10.2, RP1-217P22.2, RP11-616K6.1, PGAM1P13, LIPF, OR4K6P, RP11-96F8.1, OR51A4, AC009274.6, LYZL4, RP11-397K18.1, TRIM63, VN1R4, KRTAP2-2, RP11-787P24.4, PATJ, RSPH1,
AC060834.2, LCE2B, OBSCN-AS1, ADAM7, ZNF592, PRAMEF30P, RP11-104H15.12, FTLP3, RP11-68D16.2, RP11-174C7.1, ACOT12, THAP12P4, FAM90A27P, RP11-429A20.2, RP11-101E19.7, TRUB2, CFL1P8, RP11-548K12.3, EFCAB10, WIZP1, NOP56P2, LLNLF-18A12.1, RP11-28B23.1, OR52Y1P, GAPDHP15,
OLA1P1, RP11-139G7.1, RP11-1348G14.6, DBX1, HMGB3P27, YAP1P1, AGTR2, EPPIN, MAP2K5, RP11-339F13.2, CALHM4, TXNDC12, KRTAP7-1, RP11-440D17.2, BSNDP4, KRTAP13-4, RP11-195C7.2, CLN6, HSD3BP1, HPRT1P3, SRCIN1, SLC22A8, OR10AG1, CA10, PPEF1,
TAS2R63P, ICE2P2, SAGE4P, BIRC8, OR8U3, RP11-296E7.1, SPOCD1, AACSP1, CROCCP3, ZSCAN31, RPL32P33, TEX38, RP11-676F20.2, AC090505.5, CTD-2521M24.4, SLC6A13, USP9YP30, RP11-536C10.2, FTHL18P, RP3-437C15.2, RP11-28O3.1, RP11-498E11.2, ATOH7, APOL5, COX6CP5,
MTND4P11, TRBV21OR9-2, OR10G2, CHCHD2P5, RP11-386G11.11, CTB-186H2.2, RP11-336A10.7, UGT1A5, OR6C70, FTH1P27, AC010731.4, CHN2, ADAM2, TMEM97P1, CTC-457E21.10, RP11-359H3.4, TOMM22P1, RP11-481N16.1, CTD-2535P7.1, RPL23AP40, MTCO2P25, OR4C1P, CTD-2266L18.1, ABCG8, RP11-368J21.3,
FAM177A1, ARHGAP36, OR56B3P, RP1-66C13.4, KRT8P38, MYH13, SIGLEC18P, BRD7P6, OR51M1, KYNUP2, LL22NC03-102D1.16, KAAG1, LALBA, RP3-419C19.2, ZNF414, C9orf57, DYNAP, IGHVII-43-1D, ARHGAP29, RP11-328J14.2, TRIM49B, PDLIM2, LGALS13, RP1-188K17.2, RP11-160N1.11,
HSPD1P3, RP11-731C17.1, OTOA, KARS1P2, MTND1P27, TUBBP8, MED15P6, RP11-401N16.2, HLA-P, CTD-2014N11.3, LONRF2P2, GPR78, COQ6, KPNA7, PGAM1P4, IMPDH1P6, COX5BP2, YPEL5P1, HTR1A, RP11-489C13.1, NXPE2, TTC4P1, AC008914.1, CYB5AP5, AL121657.4,
GS1-259H13.7, NIP7P2, PTCHD3, KRT18P45, RP1-8B22.2, TRBV6-9, PHB1P11, RP11-555K12.2, OR56A5, RP11-30M20.1, ITIH6, RP11-846F4.11, PECR, NIPA2P1, OR4N2, THUMPD1P1, KRT74, MYO5BP1, DSG4, OACYLP, RAB1C, OSTN, TEKTL1, RAC1P1, CT83,
RP11-62L10.1, IL36A, OTOP1, OR52E2, PARP1P1, CPA4, UQCRC2P1, IL36G, MTND1P14, TRGVB, TTL, RP1-276J11.2, OR4G2P, RP11-231C18.3, ACTR3BP2, TMED2, MMP21, ENTR1P1, RP11-361A23.3, IL34, SPDYE20P, HMGCLL1, VWC2L, RP11-269G24.8, CSN1S1,
RP11-760D2.12, RPS5P7, ZNF736P11Y, DPP3P2, OR1L6, MYH6, IFNA7, RP11-561N12.1, GDPGP1, AZGP1P1, SLC25A15P5, STPG3, PEX7, CTD-2516K3.3, LINC02210, KCND3, MYH8, TBX10, REXO1L12P, RP11-360A9.3, DEPDC1B, CFAP54, MBL2, AC098817.5, ACSM2A,
XDH, AC092578.1, CTD-2312P21.1, THOC7, RP11-566K19.8, HDGFL1, ETF1P2, RP11-56P9.11, CATSPER2, SBK2, OR56B4, RPS20P22, PCGF6, GJC1, RPL23AP71, SLC32A1, PNLIPRP1, SLC27A5, DLK2, RP11-809N8.6, OFD1P10Y, RP11-307A17.2, TRPM6, IL36RN, IL20RA

Transcription factor: DMRT2 (doublesex and mab-3 related transcription factor 2)
